ZBED6 (zinc finger BED-type containing 6)
Homo sapiens, ChEA3 tissue library, endocrine glands

Content: genes co-expressed with the factor in samples of this tissue

Co-expressed genes (300):
RBM15, RP11-397P13.6, RP11-767N6.2, TATDN1P1, MARK2P8, RP11-474L11.5, CCNT1, RP11-393I2.2, ZNF292, RP11-201O14.1, ZC3H11A, TET2, GCNT7, AC004945.1, CBX5P1, SRP72P2, TYRO3P, NFAT5, RASAL2, ADNP2, SRFBP1, FNIP1, DDX6, ZBTB40, CREBRF,
RP11-18B3.2, RLF, REST, GEM, ATP13A3, CELF1, UBR4, ATP8A2P2, PUM1, KLHL24, ZNF805, RP11-737O24.3, BACH1, SMG1, KLHL11, JMJD1C, CHD2, EPG5, ZNF207, ADAM20, TRPM7, SNAPC1, TEX10, FERP1, ZNF654,
DIP2B, AC092881.1, CLTC, MYSM1, ZSWIM6, SKIL, LCORL, CCNT2, RP1-37M3.8, SON, NUFIP2, RP11-575G13.2, SIRT1, ERBIN, AC007279.2, SCAF8, RP11-392O18.2, NPM1P26, MFAP3, RP11-63K6.1, USP32, CBL, TCF24, MORC3, CTD-2540L5.9,
AP004289.1, AP004290.1, POU5F1P4, RP11-157K17.5, NEMP1, OMG, ARL5B, ELL, RP11-635N19.2, AGFG1, SUMO4, ZBTB43, ZNF644, RP11-536L3.4, ZNF322P1, FHIP1A, NBPF19, RP11-123N4.4, RP3-522J7.5, ASH1L, UBXN7, KDM6A, PEAK1, CTBP2P8, RBM12,
PWWP2A, MTND5P26, AC006355.3, HMGB1P14, CHD1, POU2F1, TMPRSS15, LPP, TAS2R18P, RBM27, SQSTM1, AC068491.3, RLIM, H1-4, SAMD8, MAFG, PPP1R15B, NOC3L, ZNF460, PHB1P12, ZMYND19P1, MTND4P15, TSC1, GAS2L3, ZNF35,
RB1CC1, RP11-420A21.1, MXD1, RP4-635A23.3, AC010240.2, ZFYVE26, ZNF800, LIN54, AC092641.2, MTCYBP32, GAD2, PDHA1P1, CTD-2522E6.4, SP4, RNF169, ZNF670, FOXN2, ATG14, BLZF1, NOTCH2NLA, RP11-101O6.2, BRWD3, COQ10BP2, SPAG9, RP11-95I19.2,
MTND4P32, TAS2R63P, ZSCAN20, ZBTB34, FBXW7, UTP20, SBNO1, TUT7, VPS26C, RAD17P2, SLC25A39P1, RPL7AP65, TSC22D2, SMCR8, HNRNPA1P68, ANKRD17, AP004289.2, RP11-544O24.2, LATS2, HRH1, TAS2R19, OCLM, LRRC8E, B3GNT5, SWT1,
AMOTL2, RP11-345I18.4, KANSL1, RP11-673D15.8, TAS2R20, ABL2, TAS2R50, AC073052.1, LIN7C, NUP58, RPL23AP30, ZNF281, TET3, RP11-16E23.4, GJA1P1, CBX3P5, KPNA4, LPIN2, RP11-225N10.3, RC3H1, NPAT, NUP153, TAF4B, RP11-205A8.3, MTATP6P19,
ADAM17, AC002400.1, CKS1BP3, HMGB1P23, RP11-631M21.7, UHRF2, RP11-529H22.1, AC008072.1, ZBTB11, MTCO2P19, RP11-397P13.7, ZBTB6, DLX2, UAP1L1, RP11-123C21.3, CEP295NL, RAPGEF6, RP11-210K20.6, UBE2W, RPS3P2, HECTD2, AMDHD2, ATP6V1B2, ZNF441, NFIL3,
RP4-814D15.1, RP11-114M5.1, OTUD3, GAPVD1, RBM48P1, PANK3, ADAM21, RPL12P24, RP11-673D15.9, KRT18P7, YOD1, RP11-1070B7.3, GATAD2B, ZNF695, REV3L, NUP98, MAPK6P3, TMPPE, GNA13, VPS13B, OSBPL8, TNFSF9, RP11-45M22.4, RC3H2, ZBTB10,
HEXB, RP11-192M23.1, RP11-328C8.2, ELK1, HMGB1P7, USP24, VPS18, POU5F1P5, PTAR1, SAMD11P1, KDM5B, ANKRD50, SLFN12, ARHGAP5, TMEM38B, CTB-75G16.1, RPL21P121, SPMIP2, ZNF782, ENTPD7, WASHC4, RP1-224A6.8, DHX8, ATF7IP, TNKS2,
FRYL, RELT, SLC7A5P2, MED13, TSPYL6, RALGAPA1P1, ZNF878, MIPEPP1, KBTBD11-OT1, PPP1R12A, AC007919.18, MKLN1, RAB3GAP2, MAPK6, FUBP1, RP11-235P11.1, CDC42P5, LINS1, UBE4A, MED1, COX6A1P2, KYAT1, RP11-812I20.2, DYRK1A, SCYL2
